Organism: Homo sapiens
Source: ChEA3 tissue library, breast
Content: genes co-expressed with the factor in samples of this tissue

Co-expressed genes (300):
AC079776.4, CST11, RP11-260N14.1, MTATP6P22, RP11-121C6.4, RP11-378I6.2, OR7E15P, OR52P2P, NOS2P1, AC114755.4, SUB1P2, AC009500.2, MTCO3P41, RP11-435I10.6, TRBV22-1, DNM1P49, CLK4, RP11-467J12.2, OR7E1P, OR4F1P, RP11-350G8.4, RP11-451O13.1, RP11-431K24.2, DDX18P6, RP11-335E14.1,
RP13-34L8.7, SIGLEC18P, CSPG4P5, LMAN1L, RADIL, CTD-2197M16.1, RP11-560L11.1, RGP1, AC138647.1, RP11-241I20.1, OR10A2, RP11-2L13.1, IFNNP, YWHABP1, RP11-57A19.4, RP11-645C24.4, HMGB3P19, RP11-347C12.8, CTC-431G16.3, FEN1P1, AL022344.2, TUBB2B, ALG1L13P, ADAM6, AC012362.3,
GFY, RP11-810P12.1, HLA-DPA3, ST13P5, PCNAP1, MTATP6P21, RP11-126F18.2, TMEM114, SNRPGP3, PGA4, MARK2P13, WFDC13, PANX3, PPIAP19, OR9I2P, RP5-965K10.3, RP11-146P2.1, CHCHD4P3, CYP4F24P, LL22NC03-84E4.13, RPSAP17, RP11-885B4.2, CEACAMP11, CYP4A26P, OR2L3,
RPL26P34, GSTM4, HNRNPCL3, OR5D16, ZNF256, MTCO3P35, KCNQ2, NRBF2P4, RP3-384D21.2, RYR1, DUX4L7, RP11-471B18.1, RPL21P112, USP17L27, USP17L28, USP17L29, USP17L30, AC013442.1, USP17L24, USP17L25, USP17L26, PDE6C, RP11-353J17.3, CTD-2007F2.1, DUSP5P2,
RP11-810K23.6, IGLV3-26, TRIM50, IGHVII-26-2, RPL22P19, IGLV3-13, TIMM21, RP11-19P22.6, KLF17P2, WBP1LP10, CUL1P1, RP11-547L9.1, ENPP7P13, ZNF426, AP000436.4, GOLM2P1, CHRND, CNOT4P1, CHCHD2P5, SCP2D1, RPL29P30, MIOXP1, RPS6P23, RPS2P2, FAM86B3P,
RP11-407N8.4, RP11-666O2.1, BIN1, KRT8P13, NELFA, BANF2, RP11-822E23.4, FTLP5, RP11-325P15.1, OTOL1, FBXO31, RP13-75G22.1, RPL31P47, HIPK4, RLBP1, GFRA4, TPTE2P3, OR2N1P, BSNDP4, RP11-822E23.5, OR11H6, RP11-643N23.1, FSCB, DEFB107A, RP11-1114A5.6,
RP11-697E2.12, TTLL2, OR5B19P, RP5-1053E7.3, LHX3, RP11-736K12.1, RP11-174F8.1, RP11-347J14.4, PGA3, ZNF343, OR7E105P, FOXN3P1, DUX4L20, DUX4L22, DUX4L23, DUX4L24, OR10AC1, CYP3A7-CYP3A51P, CH17-8C20.4, ISCU, AC026369.1, KRT18P2, CH17-333M13.1, VRTN, PIGZ,
NUBP1, RP11-72M10.8, RPSAP62, RP11-274J7.3, NPAS1, CYP3A51P, RP11-395M19.1, RP11-462H3.2, SLC16A1P1, RP11-153M7.1, ZNF557, FAM90A17, DEFB107B, MTND6P6, RP11-19P22.2, IFNL4P1, PGLYRP4, TAS2R42, HTR1D, HNRNPA1P17, GS1-111G14.1, SFTPA1, RASSF5, CTD-2206N4.4, KIF2B,
RP11-1109M24.15, RP11-51L5.4, MTND5P25, HS3ST6, OR4N1P, TAS2R5, RPL4P1, IGHVIII-26-1, ATP6V0D1, WFDC10A, LEUTX, OR52E6, UBTFL1, RP1-43O17.2, NPAP1P2, AP000654.5, RP11-16O13.1, TATDN3, ZNF707, DSTNP2, GSC, RPSAP63, OR4C12, TLX1, NAALADL1,
OR4X2, CEACAMP10, POMGNT2, TACR3, RP11-420A21.1, FOXN4, TPK1, CD5, TRIM34, AC006466.5, OR4K14, RNF112, AC012454.4, COQ8A, AC092642.1, MTCO3P45, CSPG4P4Y, CSPG4P3Y, RP11-15B24.3, SLC2A7, OR4A16, KCNS2, RFPL4AP1, KIAA1755, AC005351.1,
ZPR1P1, LRTM2, KCNJ9, ZNF454, CICP19, HSD11B2, SPNS2, HAUS4P1, KRTAP10-7, FKBP6, SULT4A1, GJB3, MLIP, RP13-580B18.1, MRPS18AP1, RP11-566K19.5, ARNT2, PPATP1, RP5-828K20.1, RPS6P7, CH17-164J11.1, STK11IP, RP11-627D16.2, LRRC37A7P, CTC-295J13.3,
RPL13AP17, ARL2BPP3, C1QL2, FAM86EP, ZNF230, TMPRSS11BNL, RP11-267N12.2, RP11-257I8.1, IL22, DNM1P34, GDF3, GOLGA8R, IFT20, SPN, RP11-443I9.1, CCND3P1, ELOA2, RP11-15J10.8, RP11-692C23.1, REC114, MCIDAS, AC005682.6, HHIPL1, RP11-104C4.2, CACNA1F

Transcription factor: UNCX (UNC homeobox)
